# low-density lipoprotein particle receptor catabolic process

Organism: Homo sapiens
Source: miEAA, miRPathDB GO Biological process mature

microRNAs (3):
hsa-miR-199a-5p, hsa-miR-224-5p, hsa-miR-34a-5p
